3-methylglutaconic aciduria type 9
Rattus norvegicus, Alliance of Genome Resources disease annotations

A 3-methylglutaconic aciduria that has material basis in homozygous mutation in the TIMM50 gene on chromosome 19q13.2.

Identifier: DOID:0070002
Synonyms: 3-methylglutaconic aciduria type IX; 3-methylglutaconic aciduria type IX, MGCA9; 3-methylglutaconic acuduria type IX, MGCA9; MGCA9; TIMM50-RELATED CONDITION
Parent terms: is a autosomal recessive disease; is a 3-methylglutaconic aciduria
Evidence codes: IEA electronic annotation

Associated genes (1):
- Timm50 (translocase of inner mitochondrial membrane 50): implicated via orthology, IEA based on TIMM50 (Hsa)
